# increased minichromosome loss

Organism: Schizosaccharomyces pombe
Source: PomBase single-locus phenotype annotations

A cell phenotype in which minichromosomes are lost at a higher frequency than normal. Minichromosome loss occurs when one or both daughter cells do not inherit copies of a minichromosome from the mother cell, and may result from failure of minichromosome replication or segregation.

Genes whose perturbation gives this phenotype (8):
- hht3 (histone H3 h3.3): hht3+ (wild_type, Overexpression, reporter gene assay) PMID:11129054
- cbp1 (ARS-binding protein Cbp1): cbp1+ (wild_type, Overexpression, reporter gene assay) PMID:11129054
- epe1 (Jmjc domain-containing protein Epe1): epe1+ (wild_type, Overexpression, Chromatin immunoprecipitation experiment) PMID:12773576
- cdr1 (serine/threonine protein kinase (NIM1 family) Cdr1/Nim1): cdr1+ (wild_type, Overexpression, reporter gene assay) PMID:11129054
- rad52 (DNA recombination mediator Rad52 (previously Rad22)): rad52delta (deletion, reporter gene assay) PMID:32355220
- mhf2 (FANCM-MHF complex subunit Mhf2): mhf2delta (deletion, cell growth assay) PMID:36537249
- dis1 (TOG/XMAP215 microtubule plus end tracking polymerase Dis1): dis1-LAPA (amino_acid_mutation, Not assayed or wild type, cell growth assay) PMID:27872152
- chp2 (heterochromatin (HP1) family chromodomain protein Chp2): chp2+ (wild_type, Overexpression, reporter gene assay) PMID:11129054

Further genes annotated to more specific terms (121):
- abo1 (ATPase histone chaperone Abo1)
- act1 (actin)
- ago1 (argonaute)
- alp1 (tubulin-specific chaperone cofactor D Alp1)
- alp14 (microtubule polymerase alp14)
- alp5 (chromatin-remodeling complex subunit Arp4)
- ams2 (GATA-type transcription factor Ams2)
- arp8 (Ino80 complex subunit Arp8)
- ase1 (antiparallel microtubule cross-linking factor Ase1)
- atb2 (tubulin alpha 2)
- bqt4 (integral nuclear inner membrane protein Bqt4)
- bub1 (protein kinase Bub1)
- cbf11 (DNA-binding transcription factor, CBF1/Su(H)/LAG-1 family Cbf11)
- cbh1 (CENP-B protein 1)
- ccq1 (shelterin complex HEAT repeat subunit Ccq1)
- cdc1 (DNA-directed DNA polymerase delta subunit Cdc1)
- cdc27 (DNA polymerase delta subunit Cdc27)
- chk1 (protein kinase Chk1)
- chp1 (heterochromatin (HP1) family chromodomain protein Chp1)
- cid12 (poly(A) polymerase Cid12)
- cid14 (TRAMP complex poly(A) polymerase subunit Cid14)
- clp1 (Cdc14 family protein phosphatase Clp1)
- clr4 (histone lysine H3-K9 methyltransferase (Suv39) Clr4)
- clr6 (class 1 histone deacetylase Clr6)
- cnp1 (centromere-specific histone H3 CENP-A)
- csi1 (protein Csi1)
- csi2 (protein Csi2)
- ctf1 (cleavage and polyadenylation specificity factor complex subunit Ctf1)
- cul4 (CLRC complex subunit, cullin 4)
- cut4 (anaphase-promoting complex platform subcomplex scaffold subunit Apc1)
- cut7 (kinesin-5 family plus-end directed microtubule motor, bimC subfamily Cut7)
- cut9 (anaphase-promoting complex TPR lobe subcomplex subunit Cut9/Apc6)
- dad2 (DASH complex subunit Dad2)
- dcn1 (neddylation protein Dcn1)
- dcr1 (dicer)
- dhc1 (dynein heavy chain, minus-end directed microtubule motor Dhc1)
- dis2 (type 1 serine/threonine-protein phosphatase catalytic subunit Dis2)
- dis3 (3'-5' exoribonuclease subunit Dis3)
- dlc1 (dynein light chain Dlc1)
- dma1 (mitotic spindle checkpoint ubiquitin ligase Dma1)
- drp1 (RINT1 family protein)
- edc1 (protein Edc1)
- elf1 (AAA family ATPase Elf1)
- fft3 (protein Fft3)
- fib1 (fibrillarin)
- gua1 (IMP dehydrogenase Gua1)
- hht1 (histone H3 h3.1)
- hht2 (histone H3 h3.2)
- hip3 (histone chaperone Hip3)
- hrp1 (CENP-A chaperone, CHD family Hrp1)
- hst4 (histone deacetylase, Sirtuin family, NAD-dependent Hst4)
- iec1 (Ino80 complex subunit Iec1)
- ies6 (Ino80 complex subunit Les6)
- int6 (translation initiation factor)
- klp5 (kinesin-8 family plus-end directed microtubule motor Klp5)
- klp6 (kinesin-8 family plus-end directed microtubule motor Klp6)
- lem2 (LEM domain nuclear inner membrane protein Heh1/Lem2)
- mal2 (kinetochore protein mal2)
- mal3 (microtubule-binding protein Mal3)
- mcl1 (DNA polymerase alpha accessory factor Mcl1)
- mcm4 (MCM DNA helicase complex subunit Mcm4)
- mlo1 (RNA-binding protein mlo1)
- mlo2 (ubiquitin protein ligase E3 component mlo2)
- mlo3 (RNA-binding protein Mlo3)
- mph1 (dual-specificity protein kinase Mph1)
- mre11 (Mre11 nuclease)
- msd1 (microtubule-anchoring factor Msd1)
- mus81 (Holliday junction resolvase subunit Mus81)
- nbs1 (Mre11 complex BRCT domain subunit Nbs1)
- nda3 (beta-1 tubulin)
- ned1 (lipin, phosphatidate phosphatase Ned1)
- nsk1 (Clp1-interacting, microtubule plus-end binding Nsk1)
- nuf2 (protein Nuf2)
- orc2 (origin recognition complex subunit Orc2)
- pds5 (sister chromatid cohesion factor Pds5)
- pfs2 (mRNA cleavage and polyadenylation specificity factor complex, WD repeat protein Pfs2)
- pht1 (histone H2A.Z-like protein Pht1)
- pkl1 (kinesin-14 family minus-end directed microtubule motor Pkl1)
- pku70 (Ku domain protein Pku70)
- pli1 (SUMO E3 ligase Pli1)
- pmt3 (small ubiquitin-like modifier pmt3)
- pob3 (histone H2A-H2B chaperone, FACT complex subunit Pob3)
- pof6 (exocyst complex subunit Exo5-like, F-box protein Pof6)
- ppc1 (phosphopantothenate-cysteine ligase)
- psc3 (mitotic cohesin complex non-SMC subunit Psc3)
- psm3 (cohesin subunit Psm3)
- rad1 (checkpoint clamp complex protein Rad1)
- rad16 (DNA repair endonuclease XPF)
- rad17 (RFC-like checkpoint protein Rad17)
- rad2 (FEN-1 endonuclease Rad2)
- rad26 (ATR checkpoint kinase regulatory subunit Rad26)
- rad3 (ATR checkpoint kinase Rad3)
- rad31 (E1 ubiquitin-activating protein Rad31)
- rad50 (DNA repair protein Rad50)
- rad51 (RecA family recombinase RAD51)
- rad54 (DNA repair protein)
- rad55 (DNA recombination mediator, RecA family ATPase Rad55/Rhp55)
- rad57 (DNA recombination mediator, RecA family ATPase Rad57/Rhp57)
- raf1 (CLRC ubiquitin ligase complex WD repeat subunit Raf1/Dos1)
- raf2 (CLRC ubiquitin ligase complex subunit Raf2)
- rap1 (telomere-binding protein Rap1)
- rec8 (meiotic cohesin complex kleisin subunit Rec8)
- rhp6 (ubiquitin-conjugating enzyme E2 2)
- rik1 (CLRC ubiquitin ligase complex WD repeat protein Rik1)
- rna14 (cleavage and polyadenylation specificity factor complex subunit Rna14)
- rpb1 (DNA-directed RNA polymerase II subunit Rpb1)
- rpc19 (DNA-directed RNA polymerase I and III subunit Rpc19)
- rpt3 (proteasome regulatory subunit Rpt3)
- rqh1 (RecQ type DNA helicase Rqh1)
- scm3 (CENP-A histone chaperone Scm3)
- sfh1 (RSC complex subunit Sfh1)
- spc7 (outer kinetochore KNL network protein, KNL-1 family member, blinkin, Spc7)
- SPOM_SPAC9G1.08C (phospholipase)
- srr1 (SRR1 family protein, DNA-repair associated protein, Srr1, conflicting annotations across species)
- stc1 (CLRC complex-Argonaute linker protein Stc1)
- swi6 (heterochromatin (HP1) family chromodomain protein Swi6)
- taz1 (telomere length regulator)
- tfs1 (transcription elongation factor Tfs1)
- ubc15 (ubiquitin-conjugating enzyme Ubc15)
- ubc4 (ubiquitin-conjugating enzyme Ubc4)
- ubr11 (ubiquitin-protein ligase E3 Ubr11)

Identifier: FYPO:0001859
Parent terms: is a abnormal cell phenotype
Child terms with annotated genes: increased minichromosome loss during vegetative growth (125); increased minichromosome loss during meiotic cell cycle (2)
